MPHOSPH8
Homo sapiens, miEAA, miRTarBase mature

microRNAs (32):
hsa-miR-1827, hsa-miR-20a-5p, hsa-miR-216b-3p, hsa-miR-26b-5p, hsa-miR-34b-3p, hsa-miR-3612, hsa-miR-3614-5p, hsa-miR-4327, hsa-miR-4436b-3p, hsa-miR-4503, hsa-miR-455-3p, hsa-miR-4632-5p, hsa-miR-4649-3p, hsa-miR-4695-5p, hsa-miR-4722-5p, hsa-miR-4768-3p, hsa-miR-545-3p, hsa-miR-6499-3p, hsa-miR-650, hsa-miR-6500-3p, hsa-miR-6511a-5p, hsa-miR-6516-5p, hsa-miR-665, hsa-miR-6735-5p, hsa-miR-6792-5p,
hsa-miR-6808-5p, hsa-miR-6840-3p, hsa-miR-6879-5p, hsa-miR-6893-5p, hsa-miR-7843-5p, hsa-miR-7856-5p, hsa-miR-940
